acebutolol
Homo sapiens, DSigDB

Evidence: approved drug, ChEMBL activity

Targets (1):
- ADRB1 (adrenoceptor beta 1)
